Organism: Homo sapiens
Source: CellMarker 2.0
Tissue: Blood
Condition: Oesophageal Cancer

Marker genes (2):
- SELL (selectin L): experiment (PMID 2137953)
- CD4 (CD4 molecule): experiment (PMID 2137953)

Cell type: T helper cell, Blood, Oesophageal Cancer
Cell Ontology: CL:0000912
Papers: Phenotypic characteristics of tumour-infiltrating lymphocytes in human oesophageal cancer tissues defined by quantitative two-colour analysis with flow-cytometry. Virchows Archiv. A, Pathological anatomy and histopathology 1990 (PMID 2137953)
